# carbon-sulfur lyase activity

Organism: Pseudomonas aeruginosa PAO1
Source: Gene Ontology annotations
Aspect: molecular function
Evidence codes: IBA biological aspect of ancestor; IEA electronic annotation

Catalysis of the elimination of hydrogen sulfide or substituted H2S.

Genes annotated directly (1):
- metZ (O-succinylhomoserine sulfhydrylase): enables, IBA

Genes annotated directly: enables, IEA (5):
cysK, PA2706, PA2722, PA4177, PA5465

Further genes annotated to more specific terms (6):
gloA PA0399 gloA2 PA0400 PA2104 gloA1

Identifier: GO:0016846
Synonyms: carbon-sulphur lyase activity
Parent terms: is a lyase activity
Child terms with annotated genes: cystathionine gamma-lyase activity (1); lactoylglutathione lyase activity (3); L-cysteine desulfhydrase activity (3)
